Organism: Homo sapiens
Source: Probes & Drugs

Targets (4):
- PIK3CG (phosphatidylinositol-4,5-bisphosphate 3-kinase catalytic subunit gamma): biochemical pActivity 7.84
- PIK3CA (phosphatidylinositol-4,5-bisphosphate 3-kinase catalytic subunit alpha): biochemical pActivity 8.43
- PIK3CB (phosphatidylinositol-4,5-bisphosphate 3-kinase catalytic subunit beta): biochemical pActivity 7.13
- PIK3CD (phosphatidylinositol-4,5-bisphosphate 3-kinase catalytic subunit delta): biochemical pActivity 8.0

Compound: PI3K-IN-31
